CDP-diacylglycerol-serine O-phosphatidyltransferase activity
Gallus gallus, Gene Ontology annotations

Catalysis of the reaction: CDP-diacylglycerol + L-serine = CMP + O-sn-phosphatidyl-L-serine.

Identifier: GO:0003882
Parent terms: is a CDP-alcohol phosphatidyltransferase activity
Aspect: molecular function
Evidence codes: IEA electronic annotation

Genes annotated directly (1):
- PTDSS2 (phosphatidylserine synthase 2): enables, IEA
